# regulation of lipid metabolic process

Organism: Canis lupus familiaris
Source: Gene Ontology annotations
Aspect: biological process
Evidence codes: IBA biological aspect of ancestor; IEA electronic annotation

Any process that modulates the frequency, rate or extent of the chemical reactions and pathways involving lipids.

Genes annotated directly (4):
- PSAP (prosaposin): involved in, IBA; IEA
- ANGPTL8 (angiopoietin like 8): involved in, IEA; IBA
- TM6SF2 (transmembrane 6 superfamily member 2): involved in, IBA; IEA
- LACTB (lactamase beta): involved in, IBA; IEA

Genes annotated directly: involved in, IEA (16):
- ADGRF1 (adhesion G protein-coupled receptor F1)
- ADGRF5 (adhesion G protein-coupled receptor F5)
- C1QTNF2 (C1q and TNF related 2)
- CERS2 (ceramide synthase 2)
- GPS2 (G protein pathway suppressor 2)
- HNF4A (hepatocyte nuclear factor 4 alpha)
- MACROH2A1 (macroH2A.1 histone)
- MTOR (mechanistic target of rapamycin kinase)
- NR1D1 (nuclear receptor subfamily 1 group D member 1)
- NR1D2 (nuclear receptor subfamily 1 group D member 2)
- OPA3 (outer mitochondrial membrane lipid metabolism regulator OPA3)
- PPARA (peroxisome proliferator activated receptor alpha)
- PPARD (peroxisome proliferator activated receptor delta)
- PPARG (peroxisome proliferator activated receptor gamma)
- PRKAA2 (protein kinase AMP-activated catalytic subunit alpha 2)
- ZFP92 (ZFP92 zinc finger protein)

Further genes annotated to more specific terms (141):
- ABCB11 (ATP binding cassette subfamily B member 11)
- ABCD1 (ATP binding cassette subfamily D member 1)
- ABCD2 (ATP binding cassette subfamily D member 2)
- ABCG4 (ATP binding cassette subfamily G member 4)
- ABHD5 (abhydrolase domain containing 5, lysophosphatidic acid acyltransferase)
- ABHD6 (abhydrolase domain containing 6, acylglycerol lipase)
- ACACB (acetyl-CoA carboxylase beta)
- ADRA2A (adrenoceptor alpha 2A)
- ADRB3 (adrenoceptor beta 3)
- ALK (ALK receptor tyrosine kinase)
- ANGPTL3 (angiopoietin like 3)
- ANGPTL4 (angiopoietin like 4)
- APOA1 (apolipoprotein A1)
- APOA2 (apolipoprotein A2)
- APOA4 (apolipoprotein A4)
- APOA5 (apolipoprotein A5)
- APOC1 (apolipoprotein C1)
- APOC2 (apolipoprotein C2)
- APOC3 (apolipoprotein C3)
- APOD (apolipoprotein D)
- APOE (apolipoprotein E)
- APOH (apolipoprotein H)
- APPL2 (adaptor protein, phosphotyrosine interacting with PH domain and leucine zipper 2)
- AQP8 (aquaporin 8)
- ARV1 (ARV1 homolog, fatty acid homeostasis modulator)
- AVIL (advillin)
- BGLAP (bone gamma-carboxyglutamate protein)
- BRCA1 (BRCA1 DNA repair associated)
- C3 (complement C3)
- CCDC3 (coiled-coil domain containing 3)
- CGA (glycoprotein hormones, alpha polypeptide)
- CIDEA (cell death inducing DFFA like effector a)
- CIDEC (cell death inducing DFFA like effector c)
- CLCN2 (chloride voltage-gated channel 2)
- CNEP1R1 (CTD nuclear envelope phosphatase 1 regulatory subunit 1)
- CTDNEP1 (CTD nuclear envelope phosphatase 1)
- CYP7A1 (cytochrome P450 family 7 subfamily A member 1)
- DAGLB (diacylglycerol lipase beta)
- DCAF5 (DDB1 and CUL4 associated factor 5)
- DGKQ (diacylglycerol kinase theta)
- DNAJC19 (DnaJ heat shock protein family (Hsp40) member C19)
- EGR1 (early growth response 1)
- ELOVL5 (ELOVL fatty acid elongase 5)
- ENDOU (endonuclease, poly(U) specific)
- ENPP7 (ectonucleotide pyrophosphatase/phosphodiesterase 7)
- EPHX2 (epoxide hydrolase 2)
- ERLIN1 (ER lipid raft associated 1)
- ERLIN2 (ER lipid raft associated 2)
- ETFBKMT (electron transfer flavoprotein subunit beta lysine methyltransferase)
- FAM120A (family with sequence similarity 120 member A)
- FANCD2OS (FANCD2 opposite strand)
- FGF1 (fibroblast growth factor 1)
- FGF19 (fibroblast growth factor 19)
- FGFR4 (fibroblast growth factor receptor 4)
- FMO5 (flavin containing dimethylaniline monoxygenase 5)
- GDF15 (growth differentiation factor 15)
- GIP (gastric inhibitory polypeptide)
- GLTP (glycolipid transfer protein)
- GNAI1 (G protein subunit alpha i1)
- GNB3 (G protein subunit beta 3)
- GPER1 (G protein-coupled estrogen receptor 1)
- H6PD (hexose-6-phosphate dehydrogenase/glucose 1-dehydrogenase)
- HTR2B (5-hydroxytryptamine receptor 2B)
- HTR2C (5-hydroxytryptamine receptor 2C)
- IFNG (interferon gamma)
- IL1B (interleukin 1 beta)
- INS (insulin)
- IRS1 (insulin receptor substrate 1)
- IRS2 (insulin receptor substrate 2)
- KCNMA1 (potassium calcium-activated channel subfamily M alpha 1)
- KIF12 (kinesin family member 12)
- KLHL25 (kelch like family member 25)
- LONP2 (lon peptidase 2, peroxisomal)
- LPCAT3 (lysophosphatidylcholine acyltransferase 3)
- MAPK1 (mitogen-activated protein kinase 1)
- MARCHF6 (membrane associated ring-CH-type finger 6)
- MBOAT7 (membrane bound O-acyltransferase domain containing 7)
- MBTPS2 (membrane bound transcription factor peptidase, site 2)
- MFSD2A (MFSD2 lysolipid transporter A, lysophospholipid)
- MID1IP1 (MID1 interacting protein 1)
- MLXIPL (MLX interacting protein like)
- MLYCD (malonyl-CoA decarboxylase)
- MTLN (mitoregulin)
- MTMR2 (myotubularin related protein 2)
- MTMR9 (myotubularin related protein 9)
- NCOR1 (nuclear receptor corepressor 1)
- NME1 (non-metastatic cells 1, protein (NM23A) expressed in)
- NR1H4 (nuclear receptor subfamily 1 group H member 4)
- ORMDL1 (ORMDL sphingolipid biosynthesis regulator 1)
- ORMDL2 (ORMDL sphingolipid biosynthesis regulator 2)
- ORMDL3 (ORMDL sphingolipid biosynthesis regulator 3)
- PAQR3 (progestin and adipoQ receptor family member 3)
- PAQR4 (progestin and adipoQ receptor family member 4)
- PCK1 (phosphoenolpyruvate carboxykinase 1)
- PDGFB (platelet derived growth factor subunit B)
- PDK1 (pyruvate dehydrogenase kinase 1)
- PDK2 (pyruvate dehydrogenase kinase 2)
- PDK3 (pyruvate dehydrogenase kinase 3)
- PDK4 (pyruvate dehydrogenase kinase 4)
- PGK1 (phosphoglycerate kinase 1)
- PIBF1 (progesterone immunomodulatory binding factor 1)
- PLA2G3 (phospholipase A2 group III)
- PLA2G6 (phospholipase A2 group VI)
- PLAA (phospholipase A2 activating protein)
- PLCH2 (phospholipase C eta 2)
- PLIN1 (perilipin 1)
- PLIN5 (perilipin 5)
- PNPLA2 (patatin like phospholipase domain containing 2)
- PRKAA1 (protein kinase AMP-activated catalytic subunit alpha 1)
- PRKACA (protein kinase cAMP-activated catalytic subunit alpha)
- PRKAG2 (protein kinase AMP-activated non-catalytic subunit gamma 2)
- PRKCD (protein kinase C delta)
- PROX1 (prospero homeobox 1)
- RARRES2 (retinoic acid receptor responder 2)
- SCAP (SREBF chaperone)
- SCT (secretin)
- SIK1 (salt inducible kinase 1)
- SIRT3 (sirtuin 3)
- SIRT4 (sirtuin 4)
- SLC22A13 (solute carrier family 22 member 13)
- SLC45A3 (solute carrier family 45 member 3)
- SNAI1 (snail family transcriptional repressor 1)
- SNAI2 (snail family transcriptional repressor 2)
- SORL1 (sortilin related receptor 1)
- SOX9 (SRY-box transcription factor 9)
- SPATA18 (spermatogenesis associated 18)
- SPHK1 (sphingosine kinase 1)
- SPHK2 (sphingosine kinase 2)
- STAR (steroidogenic acute regulatory protein)
- STARD4 (StAR related lipid transfer domain containing 4)
- STUB1 (STIP1 homology and U-box containing protein 1)
- THRSP (thyroid hormone responsive)
- TMX1 (thioredoxin related transmembrane protein 1)
- TNF (tumor necrosis factor)
- TRIB3 (tribbles pseudokinase 3)
- TTC39B (tetratricopeptide repeat domain 39B)
- TTC39D (tetratricopeptide repeat domain 39D)
- TWIST1 (twist family bHLH transcription factor 1)
- TYSND1 (trypsin like peroxisomal matrix peptidase 1)
- UBR4 (ubiquitin protein ligase E3 component n-recognin 4)
- WDTC1 (WD and tetratricopeptide repeats 1)

Identifier: GO:0019216
Synonyms: regulation of lipid metabolism
Parent terms: is a regulation of primary metabolic process
Regulates: regulates lipid metabolic process
Child terms with annotated genes: regulation of fatty acid metabolic process (52); regulation of steroid metabolic process (41); negative regulation of lipid metabolic process (47); positive regulation of lipid metabolic process (64); regulation of lipid biosynthetic process (85); regulation of lipid catabolic process (39); regulation of lipoprotein lipid oxidation (1); regulation of triglyceride metabolic process (20); regulation of phospholipid metabolic process (14)
